Fetal Cerebral Ventriculomegaly
Homo sapiens, DisGeNET, curated associations

UMLS: C2936718
Class: Congenital Abnormality

Associated genes (7):
- CCND2 (cyclin D2): score 0.30; CTD; 1 papers
- THAS (thoracoabdominal syndrome): score 0.30; CTD; 1 papers
- SIN3A (SIN3 transcription regulator family member A): score 0.30; CTD; 1 papers
- HYDIN (HYDIN axonemal central pair apparatus protein): score 0.30; CTD; 2 papers
- IFT122 (intraflagellar transport 122): score 0.30; CTD; 1 papers
- CCDC88C (coiled-coil and HOOK domain protein 88C): score 0.30; CTD; 0 papers
- CRPPA (CDP-L-ribitol pyrophosphorylase A): score 0.30; CTD; 1 papers
